acquired angioedema
Rattus norvegicus, Rat Genome Database disease ontology annotations

An angioedema that is characterized by an acquired deficiency of (C1-INH) caused by either consumption or inactivation.

Identifier: DOID:0080941
Synonyms: AEACEI; angioedema induced by ACE inhibitors
Parent terms: is a angioedema
Evidence codes: ISO sequence orthology

Genes annotated directly (6):
- F12 (coagulation factor XII): disease progression, ISO PMID:9129025
- F2 (coagulation factor II, thrombin): disease progression, ISO PMID:9129025
- F7 (coagulation factor VII): disease progression, ISO PMID:9129025
- Kng1 (kininogen 1): ISO from CTD PMID:9734886
- Serping1 (serpin family G member 1): ISO from CTD PMID:23406939
- Xpnpep2 (X-prolyl aminopeptidase 2): ISO from ClinVar PMID:25741868 | susceptibility, ISO from OMIM
